# Senior-Loken syndrome 7

Organism: Rattus norvegicus
Source: Alliance of Genome Resources disease annotations
Evidence codes: IEA electronic annotation

A Senior-Loken syndrome that has material basis in homozygous or compound heterozygous mutation in the SDCCAG8 gene on chromosome 1q43.

Associated genes (1):
- Sdccag8 (SHH signaling and ciliogenesis regulator SDCCAG8): implicated via orthology, IEA based on SDCCAG8 (Hsa)

Identifier: DOID:0061281
Synonyms: SLSN7
Parent terms: is a Senior-Loken syndrome; is a retinal degeneration
